# Motor Cortex-cluster-SST+ BEAN1+ Layer 5-6 GABAergic Neuron

Organism: Homo sapiens
Source: Enrichr library Azimuth 2023
Set type: marker genes of a cell type
Resource: https://azimuth.hubmapconsortium.org/

Genes (9):
- THSD7B (thrombospondin type 1 domain containing 7B)
- PCDH11X (protocadherin 11 X-linked)
- SST (somatostatin)
- CDH10 (cadherin 10)
- BEAN1 (brain expressed associated with NEDD4 1)
- CDH9 (cadherin 9)
- HGF (hepatocyte growth factor)
- DPP10 (dipeptidyl peptidase like 10)
- KLHL14 (kelch like family member 14)
